# TG(20:3(5Z,8Z,11Z)/20:2n6/20:4(5Z,8Z,11Z,14Z))

Organism: Homo sapiens
Source: Harmonizome dataset HMDB Metabolites of Enzymes
Set type: metabolite
Association: protein-metabolite associations by manual literature curation
Measurement: association by literature curation

Genes (34):
- APOA1 (apolipoprotein A1)
- APOA4 (apolipoprotein A4)
- APOA5 (apolipoprotein A5)
- APOB (apolipoprotein B)
- APOC3 (apolipoprotein C3)
- APOE (apolipoprotein E)
- CD36 (CD36 molecule (CD36 blood group))
- CEL (carboxyl ester lipase)
- CES1 (carboxylesterase 1)
- CETP (cholesteryl ester transfer protein)
- CPT1A (carnitine palmitoyltransferase 1A)
- CPT1B (carnitine palmitoyltransferase 1B)
- CPT2 (carnitine palmitoyltransferase 2)
- DGAT1 (diacylglycerol O-acyltransferase 1)
- DGAT2 (diacylglycerol O-acyltransferase 2)
- LIPA (lipase A, lysosomal acid type)
- LIPC (lipase C, hepatic type)
- LIPE (lipase E, hormone sensitive type)
- LIPF (lipase F, gastric type)
- LIPG (lipase G, endothelial type)
- LPL (lipoprotein lipase)
- MGLL (monoglyceride lipase)
- MOGAT1 (monoacylglycerol O-acyltransferase 1)
- MOGAT2 (monoacylglycerol O-acyltransferase 2)
- MOGAT3 (monoacylglycerol O-acyltransferase 3)
- MTTP (microsomal triglyceride transfer protein)
- P4HB (prolyl 4-hydroxylase subunit beta)
- PLB1 (phospholipase B1)
- PNLIP (pancreatic lipase)
- PNLIPRP1 (pancreatic lipase related protein 1)
- PNLIPRP2 (pancreatic lipase related protein 2 (gene/pseudogene))
- PNPLA3 (patatin like domain 3, 1-acylglycerol-3-phosphate O-acyltransferase)
- PNPLA4 (patatin like domain 4, phospholipase and triacylglycerol lipase)
- SLC27A1 (solute carrier family 27 member 1)

Link: http://www.hmdb.ca/metabolites/HMDB51182
